Set: Genes Downregulated in TAMRS after ATF2 silencing
Species: Homo sapiens
Database: Enrichr library Enrichr Users Contributed Lists 2020
Set type: gene lists contributed by users
Resource: https://maayanlab.cloud/Enrichr

Genes (333):
MYOZ1, FHL2, ITGAV, TFAP4, AARSD1, HEATR1, KIR2DS2, TRAM1, DPAGT1, FUS, ABCE1, EPHA4, SNHG11, NR2C1, NOP16, TMEM14B, RPP40, PID1, PPIL6, SEH1L, CHCHD2, AAAS, SHISA3, BCAT1, LYPLA1,
PSEN2, GTF2A1L, IFT38, MYO19, LEPR, TACSTD2, FZD7, SOX18, PNPO, SETD5, WDR83, KRTAP4-3, AKAP7, CMTM3, AIDA, KRTAP4-5, CA11, CDK4, DUS4L, TBCK, TRMT1, TXNDC16, NCF2, MNDA, PLEKHA7,
KIR2DL4, TMEM177, OXCT1, KCNC1, ARHGAP20, IFRD2, PKN1, OGDHL, CALD1, PXN, GFOD1, HSPA12A, RGL1, LARP1B, CDKL3, OSBPL10, SMARCD3, FAM167A, KIR2DL2, CNTNAP1, DAPL1, CNOT10, GPR34, IFT56, HAGHL,
APOBEC3F, PTGES3L-AARSD1, FRAS1, NIPAL1, NUS1, AMHR2, PTPRB, CEP192, EYA2, HSPA9, CLDN23, MMACHC, APOBEC3H, HOXB6, SLC38A1, IFT46, ELOVL6, HAX1, ABL1, RNASEH1, FAM32A, MYL12A, DNMT1, MAP2, KRCC1,
ANXA2P2, ONECUT2, PPM1M, SDCCAG8, DNM3, ANAPC1, KRABD3, KIR2DP1, SNTB1, SHANK3, SLC27A6, SLC5A12, SPOCD1, BTRC, KCNIP3, KIR3DS1, PHC1, OLR1, FBN2, TARS2, RPSA2, KIR2DS5, CORO2A, PRKY, SLC10A7,
FOXM1, NCOA7, CRBN, KIR2DL1, CCDC28A, PRKX, C1QBP, DNLZ, HENMT1, MECR, RPL37, ABCF2, SAXO6, ALOX5AP, MCOLN3, MIOS, DCPS, RND3, FGF11, ZW10, JMJD1C, LARP6, RCAN2, VEGFA, PRKDC,
AASS, NUP210, MSL3, FAM50B, ITPA, KIR3DL3, SCNM1, PTGES2, TUB, TIMM10, CHCHD2P9, EDEM2, PAWR, CLDND2, DUSP12, GCHFR, RNF220, KIR2DS1, MPZL2, IRAK4, CCDC68, DLX2, DDX11L8, MYL12B, APOBEC3G,
SNORA64, KRTAP4-11, FKBP1C, FIS1, EFEMP1, LGALS7B, PLEKHA2, REEP2, CHCHD4, THYN1, PRR3, TMEM14DP, VPS41, CASP3, PARP4, CDKN2B, HADHA, TMEM14EP, GLS2, SORL1, ARMC10, KRT86, BBS2, FGD1, KIR2DS4,
BLM, RRP8, ZNF770, SEMA6A, CHRNA9, LAGE3, PXMP2, USP14, CDKN2A, CCNO, CMTM4, HEXA, SHMT1, ANXA2, SRI, BABAM1, OSBPL6, KLHL29, SMAD9, HNRNPUL2, ZNF629, FAM3A, HMGN1, UPP1, ENTPD3,
CNGA1, GTF2H3, TIA1, TAF1A, CLDN1, APOBEC3B, SLC25A5, RAP1GAP2, SNAPC2, RHOQ, DCAF17, U2AF1L4, BTF3, PTP4A3, CCNDBP1, IMMP2L, CAMP, BEND6, KIR2DS3, ZNF202, APTX, SDC4, MSRB2, AGMAT, DENND2C,
FAM149A, MTHFD1, FERMT1, POGZ, ZNHIT6, CKLF, PUS1, KIR3DL1, KIF5C, PARVB, ZNF593, VGLL3, PRMT3, ACSF2, LBH, SMC2, MATR3, CNPY3, SYT12, PLEKHH2, ABCF2-H2BK1, ARAP2, DDX12P, KIR2DL5B, NME1,
SUGP2, HOMER2, TNFRSF25, TPD52L1, TCHHL1, ZDHHC4, FBXO17, PRSS16, HPS3, DDX11, FKBP1A, PYHIN1, HSF4, RILPL1, KIR2DL3, TMEM14C, MPL, SUPT3H, ZNF777, PC, C1QL4, RPSA, DRG2, PARP3, KCNG1,
PARP8, GRHL3, LAS1L, BEGAIN, PIR, VGLL1, LGALS7, KIR3DL2, PABPC1L, CDK5RAP3, OSBPL7, ZMYND15, APOBEC3D, NXPH4, RIOK3, ITPRIP, FSTL1, SLCO4C1, TRO, KIR2DL5A, TPM2, THOC1, COPS7B, DET1, GOLIM4,
ISL1, GMDS, ZBTB24, TGFB1I1, PMS2, ARL4A, KIR3DP1, PEX10
